# Psoriatic plaque

Organism: Homo sapiens
Source: DisGeNET, all sources
Class: Disease or Syndrome

Score below 0.1, mostly text-mined (12):
IL17A, AZGP1, CD1A, CDKN2A, CRABP2, CTSD, TNC, IL6, RBP2, S100A7, CYP2S1, H3P10

UMLS: C0920235
